Organism: Homo sapiens
Source: Human Phenotype Ontology gene annotations
Further genes annotated only to more specific terms: 355

Genes with this phenotype in their diseases (5):
- LAMA3 (laminin subunit alpha 3): Severe generalized junctional epidermolysis bullosa (ORPHA:79404, occasional)
- FOXP3 (forkhead box P3): Immune dysregulation-polyendocrinopathy-enteropathy-X-linked syndrome (ORPHA:37042, frequent)
- LAMC2 (laminin subunit gamma 2): Severe generalized junctional epidermolysis bullosa (ORPHA:79404, occasional)
- LAMB3 (laminin subunit beta 3): Severe generalized junctional epidermolysis bullosa (ORPHA:79404, occasional)
- CTNS (cystinosin, lysosomal cystine transporter): Infantile nephropathic cystinosis (ORPHA:411629, very frequent)

Phenotype: Abnormal circulating electrolyte concentration
Abnormality of the homeostasis (concentration) of a monoatomic ion.
Identifier: HP:0003111
Synonyms: Abnormal blood ion concentration; Abnormality of ion homeostasis; Electrolyte disorders; Electrolyte disturbance
Parent terms: is a Abnormality of metabolism/homeostasis
Child terms with annotated genes: Abnormal circulating inorganic cation concentration (341); Abnormal circulating inorganic anion concentration (78)
